Relations of Homo sapiens MIR4449 in curated interaction databases, through Pathway Commons

MIR4449 interacts with TRIM25 (BioGRID) [PMID 29117863].